Fc-alpha receptor I complex
Homo sapiens, Enrichr library Jensen COMPARTMENTS

Set type: proteins located in a subcellular compartment
Resource: http://compartments.jensenlab.org/

Genes (10):
- BIK (BCL2 interacting killer)
- CD79A (CD79a molecule)
- FABP5 (fatty acid binding protein 5)
- FCAR (Fc alpha receptor)
- FCGR1A (Fc gamma receptor Ia)
- LAD1 (ladinin 1)
- PDE4B (phosphodiesterase 4B)
- PIGA (phosphatidylinositol glycan anchor biosynthesis class A)
- PPBP (pro-platelet basic protein)
- SFTPD (surfactant protein D)
